# Melnick-Needles syndrome

Organism: Xenopus laevis
Source: Alliance of Genome Resources disease annotations
Evidence codes: IEA electronic annotation

An otopalatodigital syndrome spectrum disorder characterized by short stature, facial dysmorphism, osseous abnormalities involving the majority of the axial and appendicular skeleton resulting in impaired speech and masticatory problems that has material basis in heterozygous or hemizygous mutation in the FLNA gene on chromosome Xq28.

Associated genes (2):
- flna.L (filamin A L homeolog): implicated via orthology, IEA based on FLNA (Hsa)
- flna.S (filamin A S homeolog): implicated via orthology, IEA based on FLNA (Hsa)

Identifier: DOID:0111788
Synonyms: Melnick Needles Osteodysplasty; MNS; Osteodysplasty of Melnick and Needles
Parent terms: is a X-linked monogenic disease; is a otopalatodigital syndrome spectrum disorder
